Organism: Arabidopsis thaliana
Source: Gene Ontology annotations
Aspect: molecular function
Evidence codes: IBA biological aspect of ancestor

Genes annotated directly (1):
- AT4G01040 (Glycosyl hydrolase superfamily protein): enables, IBA

Further genes annotated to more specific terms (4):
AKINBETA1, AT2G28060, SNF4, AT1G27070

GO term: oligosaccharide binding
Binding to an oligosaccharide, a molecule with between two and (about) 20 monosaccharide residues connected by glycosidic linkages.
Identifier: GO:0070492
Parent terms: is a carbohydrate binding
Child terms with annotated genes: disaccharide binding (3); maltoheptaose binding (1)
